positive regulation of gene expression (GO:0010628)
Danio rerio, FishEnrichr library GO Biological Process 2018

Set type: genes annotated to a Gene Ontology biological process

Genes (51):
si:ch73-144d13, cxxc1b, traf6, fmr1, trip4, actc2, zbtb16b, eny2, nfe2l1b, rbm22, cirbpb, fxr1, tp53, cirbpa, cdx1b, znf1001, piwil2, nr3c1, nup85, cxxc1a, znf516, sox10, atxn7l3a, tefa, clocka,
med12, rfxap, mafk, si:ch73-138e16, med30, irak4, dnd1, maff, ilf2, unga, wnt8a, myb, klf17, hnf1a, nfe2l2a, nfe2l2b, fxr2, LOC100538333, si:ch73-60h1, dnajc2, nfe2l1a, LOC101885450, foxn4, mybl1, trpv6,
med16
